Organism: Homo sapiens
Source: DisGeNET, all sources
Class: Neoplastic Process

Score 0.3 or more (95):
- EGFR (epidermal growth factor receptor)
- TP53 (tumor protein p53)
- WWOX (WW domain containing oxidoreductase)
- KDM6A (lysine demethylase 6A)
- CTNNB1 (catenin beta 1)
- PLCE1 (phospholipase C epsilon 1)
- ADH1B (alcohol dehydrogenase 1B (class I), beta polypeptide)
- ALDH2 (aldehyde dehydrogenase 2 family member)
- ATP1B2 (ATPase Na+/K+ transporting subunit beta 2)
- CCND1 (cyclin D1)
- CALR (calreticulin)
- CDKN1A (cyclin dependent kinase inhibitor 1A)
- CDKN2A (cyclin dependent kinase inhibitor 2A)
- HIF1A (hypoxia inducible factor 1 subunit alpha)
- MGMT (O-6-methylguanine-DNA methyltransferase)
- NFE2L2 (NFE2 like bZIP transcription factor 2)
- PTGS2 (prostaglandin-endoperoxide synthase 2)
- SOX2 (SRY-box transcription factor 2)
- XRCC1 (X-ray repair cross complementing 1)
- SLC52A3 (solute carrier family 52 member 3)
- STING1 (stimulator of interferon response cGAMP interactor 1)
- MALAT1 (metastasis associated lung adenocarcinoma transcript 1)
- GSTT1 (glutathione S-transferase theta 1)
- NOTCH1 (notch receptor 1)
- LOXL2 (lysyl oxidase like 2)
- HMGB1 (high mobility group box 1)
- ANXA1 (annexin A1)
- EP300 (EP300 lysine acetyltransferase)
- MIR423 (microRNA 423)
- CREBBP (CREB binding lysine acetyltransferase)
- RB1 (RB transcriptional corepressor 1)
- SOD2 (superoxide dismutase 2)
- KMT2D (lysine methyltransferase 2D)
- SLC39A6 (solute carrier family 39 member 6)
- FBXW7 (F-box and WD repeat domain containing 7)
- BUB1B (BUB1 mitotic checkpoint serine/threonine kinase B)
- CYP2A6 (cytochrome P450 family 2 subfamily A member 6)
- FAT1 (FAT atypical cadherin 1)
- KRT19 (keratin 19)
- SALL4 (spalt like transcription factor 4)
- AJUBA (ajuba LIM protein)
- TYMP (thymidine phosphorylase)
- SFN (stratifin)
- HSPA5 (heat shock protein family A (Hsp70) member 5)
- KRT14 (keratin 14)
- NOTCH2 (notch receptor 2)
- PRDX1 (peroxiredoxin 1)
- TGFBR2 (transforming growth factor beta receptor 2)
- TPM1 (tropomyosin 1)
- TNFAIP8 (TNF alpha induced protein 8)
- KMT2C (lysine methyltransferase 2C)
- MIR217 (microRNA 217)
- B2M (beta-2-microglobulin)
- CA2 (carbonic anhydrase 2)
- CFL1 (cofilin 1)
- CLIC1 (CLIC family member 1)
- ABCC2 (ATP binding cassette subfamily C member 2)
- CRABP1 (cellular retinoic acid binding protein 1)
- KRT13 (keratin 13)
- KRT17 (keratin 17)
- LTA (lymphotoxin alpha)
- MAD2L1 (mitotic arrest deficient 2 like 1)
- NOTCH3 (notch receptor 3)
- PSME2 (proteasome activator subunit 2)
- RNF6 (ring finger protein 6)
- TAGLN (transgelin)
- CYP26B1 (cytochrome P450 family 26 subfamily B member 1)
- HMGN5 (high mobility group nucleosome binding domain 5)
- ADCYAP1 (adenylate cyclase activating polypeptide 1)
- BLVRB (biliverdin reductase B)
- CA1 (carbonic anhydrase 1)
- CAPZA1 (capping actin protein of muscle Z-line subunit alpha 1)
- CSTB (cystatin B)
- FASN (fatty acid synthase)
- FAT2 (FAT atypical cadherin 2)
- FKBP1A (FKBP prolyl isomerase 1A)
- GDI2 (GDP dissociation inhibitor 2)
- GLO1 (glyoxalase I)
- PFN1 (profilin 1)
- PSME1 (proteasome activator subunit 1)
- SERPINB3 (serpin family B member 3)
- TCN2 (transcobalamin 2)
- TNXB (tenascin XB)
- TPI1 (triosephosphate isomerase 1)
- TPM2 (tropomyosin 2)
- H2BC14 (H2B clustered histone 14)
- GSTO1 (glutathione S-transferase omega 1)
- DLEC1 (DLEC1 cilia and flagella associated protein)
- DIDO1 (death inducer-obliterator 1)
- VENTX (VENT homeobox)
- CCHCR1 (coiled-coil alpha-helical rod protein 1)
- FAT4 (FAT atypical cadherin 4)
- TXNDC17 (thioredoxin domain containing 17)
- FAT3 (FAT atypical cadherin 3)
- ZCCHC12 (zinc finger CCHC-type containing 12)

Score 0.1 to 0.3 (60):
- CYP1B1 (cytochrome P450 family 1 subfamily B member 1)
- KRT16 (keratin 16)
- CDKN2B-AS1 (CDKN2B and CDKN2A antisense cis and trans regulatory RNA 1)
- RUNX1 (RUNX family transcription factor 1)
- XBP1 (X-box binding protein 1)
- ACTB (actin beta)
- AKT1 (AKT serine/threonine kinase 1)
- BCL2 (BCL2 apoptosis regulator)
- BMI1 (BMI1 proto-oncogene, polycomb ring finger)
- CDKN2B (cyclin dependent kinase inhibitor 2B)
- CEACAM5 (CEA cell adhesion molecule 5)
- CRP (C-reactive protein)
- DNMT1 (DNA methyltransferase 1)
- EGF (epidermal growth factor)
- EPHB2 (EPH receptor B2)
- ERBB2 (erb-b2 receptor tyrosine kinase 2)
- ERCC2 (ERCC excision repair 2, TFIIH core complex helicase subunit)
- EZH2 (enhancer of zeste 2 polycomb repressive complex 2 subunit)
- GSTM1 (glutathione S-transferase mu 1)
- GSTP1 (glutathione S-transferase pi 1)
- IL6 (interleukin 6)
- STMN1 (stathmin 1)
- MDM2 (MDM2 proto-oncogene)
- MMP2 (matrix metallopeptidase 2)
- MMP9 (matrix metallopeptidase 9)
- MT-CO2 (mitochondrially encoded cytochrome c oxidase II)
- MTHFR (methylenetetrahydrofolate reductase)
- MUC1 (mucin 1, cell surface associated)
- MYC (MYC proto-oncogene, bHLH transcription factor)
- PDE4D (phosphodiesterase 4D)
- PIK3CA (phosphatidylinositol-4,5-bisphosphate 3-kinase catalytic subunit alpha)
- PIK3CB (phosphatidylinositol-4,5-bisphosphate 3-kinase catalytic subunit beta)
- PIK3CD (phosphatidylinositol-4,5-bisphosphate 3-kinase catalytic subunit delta)
- PIK3CG (phosphatidylinositol-4,5-bisphosphate 3-kinase catalytic subunit gamma)
- MAPK1 (mitogen-activated protein kinase 1)
- PTEN (phosphatase and tensin homolog)
- FSCN1 (fascin actin-bundling protein 1)
- STAT1 (signal transducer and activator of transcription 1)
- STAT3 (signal transducer and activator of transcription 3)
- ZEB1 (zinc finger E-box binding homeobox 1)
- TGFB1 (transforming growth factor beta 1)
- TNF (tumor necrosis factor)
- TWIST1 (twist family bHLH transcription factor 1)
- VEGFA (vascular endothelial growth factor A)
- VEGFC (vascular endothelial growth factor C)
- EZR (ezrin)
- VIM (vimentin)
- RASSF1 (Ras association domain family member 1)
- SMUG1 (single-strand-selective monofunctional uracil-DNA glycosylase 1)
- CD274 (CD274 molecule)
- FLACC1 (flagellum associated containing coiled-coil domains 1)
- MIR143 (microRNA 143)
- MIR145 (microRNA 145)
- MIR203A (microRNA 203a)
- MIR21 (microRNA 21)
- MIR34A (microRNA 34a)
- MIR375 (microRNA 375)
- HOTAIR (HOX transcript antisense RNA)
- MTCO2P12 (MT-CO2 pseudogene 12)
- H3P10 (H3 histone pseudogene 10)

Score below 0.1, mostly text-mined (1898):
ALB, BRCA2, CDH1, MTOR, ABCB1, YAP1, MIR25, COMMD3-BMI1, RUNX3, CD44, CYP1A1, E2F1, CTTN, ERCC1, FGFR1, FHIT, MLH1, PLK1, TNFRSF1B, NAT2, PARP1, CCK, CYP2E1, GLI1, IGF1,
IGF1R, IGF2, KRAS, PKM, POU5F1, MAPK3, RELA, S100A4, PDPN, PDCD4, SLC12A9, MIR205, MIR214, MIR34B, POU5F1P3, POU5F1P4, ATM, CALCR, CAV1, CDK2, CDK4, NQO1, EPHX1, FOXM1, FN1,
IGFBP3, SMAD4, MMP1, MMP3, MMP7, MMP14, NGFR, MAPK8, PTK7, SLC6A8, SOX9, SPP1, SYT1, TERT, TP73, XRCC5, CXCR4, TP63, KEAP1, CKAP4, TRPV2, TUG1, ZNF654, ANKRD36B, GORASP1,
WNK1, FSD1, ZNF750, ARHGAP24, FSD1L, MIR100, MIR31, MIR133B, MIR451A, CASC9, ALDH1A1, XIAP, CTAG1B, CCN2, TIMM8A, EGR1, EPHA2, EIF4E, FGFR2, HGF, HOXA13, CXCL8, IL10, LCN2, EPCAM,
MCL1, MET, MSH2, NME1, OGG1, MAP2K7, RARB, SNAI1, SPARC, AURKA, HMGA2, KHSRP, MTA1, KLF4, HDAC6, AKR1A1, PSIP1, SIRT1, CRNN, S100A14, SOX17, SLCO6A1, CTAG1A, TMPRSS11A, GSTK1,
MIR10B, MIR126, MIR141, MIR146A, MIR483, SPRY4-IT1, ABO, ADAR, ADH1C, AR, BAX, BRCA1, BRAF, BSG, CASP3, CASP8, CD47, CEACAM3, CEACAM7, CCR7, CTLA4, CUX1, DSC2, ELAVL2, ERBB4,
ESR1, ESR2, FGF2, FGF4, FOXO1, GABPA, HCLS1, FOXA1, HSP90AA1, IFI27, CCN1, IL2RB, SMAD2, NFKB1, PCNA, PLAU, PSG2, PSMD9, PTK2, SKP2, SRY, TCF3, TFRC, VDR, FOSL1,
BHLHE40, MAML1, ZNRD2, ARL6IP5, POSTN, DCTN6, LILRB1, FERMT2, WIF1, KDM1A, KDM4C, TBC1D9, SIGLEC7, RRM2B, DELEC1, TMED7, RETREG1, SOX6, GAS5, SMYD3, CLPTM1L, MTDH, TICAM2, MIR106B, MIR107,
MIR125A, MIR148A, MIR195, MIR200B, MIR223, MIR27A, MIR338, MIR503, MIR455, MIR92B, MIR655, MIR1290, TMED7-TICAM2, CDR1-AS, H3P23, ANXA2, ANXA5, APC, FAS, ATF4, AVP, BCL2L1, BDNF, CASP9, CDC42,
CDK7, CDKN1B, COL11A1, COL11A2, CLDN4, CTBP2, CYP2C19, DLG1, ENG, EPHA3, FAP, FGF3, GAPDH, GPC1, GPX3, GRIN2B, HDAC2, HLA-DQB1, HNF4A, HOXB7, PRMT1, HSPB1, HSPB2, IFNG, IGFBP7,
IL2, IL17A, IL18, ITGB1, KDR, L1CAM, LASP1, LOX, SMAD7, MDM4, MMP13, MSI1, PDCD1, PHB1, PIN1, POLB, POU3F3, PRKCI, PRKDC, PTPN1, RAC1, RAP1A, RPE65, S100B, SATB1,
CCL5, SLC2A1, SOX4, STC1, TAP1, TIAM1, TIMP3, TLR1, TYMS, NR1H2, UVRAG, XPC, PCGF2, PRDM2, SEMA3B, MLRL, H4C9, H4C1, H4C4, H4C6, H4C12, H4C11, H4C3, H4C8, H4C2,
H4C5, H4C13, H4C14, RECK, CUL3, SOCS1, TNFRSF6B, KAT2B, BCL10, CLDN1, USP14, AURKB, PTTG1, CD163, ABCG2, KMT2B, ZEB2, NDRG1, RACK1, KDM5B, GADD45G, UBE2C, CHEK2, POLI, CADM1,
KLK13, HPGDS, UHRF1, GEMIN4, LEF1, CEP55, MEG3, PARD3, CBX8, INTS2, GOLPH3, FBXO31, PDCD1LG2, COL18A1, MAGED4B, SPINK7, ORAI1, CYTOR, H4C16, SOX2-OT, MIR130A, MIR150, MIR186, MIR192, MIR196A1,
MIR19A, MIR216A, MIR224, MIR302B, MIR373, MIR429, H4C15, MIR490, MIR615, MAGED4, MIR889, GAEC1, LINC01672, PCAT1, ACTN4, ADH5, ALOX12, ALOX15, BIN1, BIRC2, BIRC5, APOB, AQP5, ATF3, AXL,
BMP6, CA9, CAPN3, SERPINH1, CCNB1, CD63, CDC25B, CDH13, CDK6, CDKN3, CDO1, CEBPB, CENPF, CHEK1, CHI3L1, CHRNA5, CKS1B, CLU, COL1A1, COX8A, CLDN7, CPOX, CRK, CRYZ, MAPK14,
CSTA, CTNND2, CYP2D6, CYP3A5, DCC, AKR1C1, AKR1C2, GADD45A, DNMT3B, DSG3, DVL2, DVL3, EDNRB, EFNB2, EIF4EBP1, EMP3, EPHB4, ERBB3, EYA4, ERCC4, ERCC5, ETS1, ETS2, EVPL, F2RL2,
PTK2B, FGFR4, FOXO3, GSTM2, HDAC1, HLA-B, HLA-DQA1, HLA-DRB1, HLA-G, HMGCS2, HMOX1, HOXA5, HOXC@, HES1, HSF1, HTC2, TNC, ICAM1, IDH2, IFNB1, IL1B, CXCR2, IL11, ILF2, IDO1,
ITGA6, IRF1, JUN, CD82, KCNH2, KIFC1, KPNA2, KRT4, LAMB3, LAMC2, LDHA, LDHB, LGALS9, SMAD3, MAGEA4, ADAM11, MDK, MEIS1, MKI67, MME, MPO, ABCC1, MSH3, MSMB, MSR1,
MST1, MTAP, MTR, NFIB, NFKBIA, ODC1, OPRM1, PEBP1, SERPINE1, PAX1, PDGFRB, PECAM1, PITX2, PLA2G2A, PLA2G4A, PLG, PRKCA, MAP2K1, PROX1, PSMB8, PSMB9, PTK6, PTX3, PVT1, RAD51,
RAN, RAP1B, RARA, OPN1LW, TRIM27, S100A1, S100A2, S100A8, SAI1, CCL2, CCL21, CCL22, SET, SFRP1, SFRP2, SIX1, SOX3, SP1, SPOCK1, SPRR1A, SQLE, TAC1, MAP3K7, TCF7, TCF7L2,
TERC, TFF1, TGFA, TGFBI, TGM3, THBS1, THY1, TLR4, TNFAIP2, TP53BP2, TRAF6, TRPC6, TTR, VCP, VRK1, WNT2, WNT5A, XK, XPO1, XRCC3, AIMP2, SLC7A5, NCOA3, TKTL1, ARID1A,
FZD7, MMP23B, MMP23A, LGR5, STC2, NUMB, BECN1, FADD, TNFRSF10B, IQGAP1, CCN4, PROM1, SPHK1, MBD4, MBD2, HSPB3, F2RL3, GPRC5A, OSMR, REPS2, PDLIM7, COX5A, GRAP2, PCLAF, SCO2,
AKT3, CHAF1A, DNAJB6, DHRS2, TUBB3, HAX1, HTATIP2, AHSA1, KHDRBS1, HSPH1, HPSE, SMR3B, RAB10, SUB1, STIP1, PTP4A3, FSTL1, NID2, NLRP1, MMRN1, TPX2, PHLPP2, TNRC6B, PHF8, EPB41L3,
PADI4, TMEFF2, RASGRP3, RNF19A, POLDIP2, EPC2, EHF, LATS2, NSG1, LAMP3, DKK3, RBMS3, POLM, HOOK2, PSAT1, GOLM1, UCHL5, PTRH2, FGFRL1, TLR9, PINX1, ANO1, BRF2, MCM10, TENM3,
CACNA2D3, PAG1, AJAP1, EIF5A2, AKIP1, PCBP4, PAK5, GFOD3P, DANCR, MIB1, DERL1, RHBDF2, VTCN1, PPP1R2C, TMPRSS13, PPP1R1B, LOXL4, ECRG4, COXFA4L3, MAP1LC3A, AFAP1-AS1, FOXD2-AS1, HAVCR2, LMLN, IL33,
AZIN2, SACK1F, MIR155HG, ESCO1, MMP21, CKS1BP7, ZNF582, IL23R, PAQR3, LRATD2, MUC20, LTO1, ZEB1-AS1, MARCHF8, CASC2, ZFP82, RAB37, GADL1, MIR130B, MIR139, MIR144, MIR149, MIR155, MIR18A, MIR182,
MIR183, MIR191, MIR193A, MIR210, MIR219A1, MIR23A, MIR26B, MIR296, MIR29C, MIR30D, MIR93, MIR98, MIR99A, MIR17HG, ZFAS1, XRCC6P5, MIR371A, MIR382, MIR424, DUXAP9, MIR31HG, MIR202, MIR193B, MIR486-1, SNHG6,
MNX1-AS1, NORAD, UCA1, MIR675, MIR876, MIR942, MIR1294, HOTTIP, MIR4319, MIR4293, SNHG16, FALEC, BANCR, LINC-ROR, NKILA, NAT1, SERPINA3, AADAC, ACACA, ACADL, ACTG1, ACTG2, ACTL6A, ADAM10, ADARB1,
ADH1A, ADH4, ADH7, PARP4, CRISP1, AGER, APLNR, AHCY, AHR, AKT2, ALCAM, ALOX5, ANGPT2, APEX1, BIRC3, APP, APRT, FASLG, AQP1, AQP3, AQP4, RHOC, RND3, ASPH, RERE,
ATP1A1, ALDH7A1, ATR, AZGP1, BAAT, BAG1, BAGE, BCAT1, BGN, BMP4, BNIP3, BST2, KLF9, KLF5, BTF3P11, CACNA1C, DDR1, SLC25A20, CALM1, CALM2, CALM3, CAPNS1, CAPS, CASP4, CAV2,
KRIT1, CCNA2, CCNE1, CCNG1, CD3E, CD14, CD59, CD68, CDC25A, CDC34, CDKN1C, CDR2, CDX2, CDX4, CHKA, CHRNA7, CHRNB3, CHRNB4, CKS2, CLK2, CLTA, CMA1, CCR5, CNR1, CNTN1,
COL1A2, COL2A1, COL7A1, COMT, KLF6, CPT1A, CRABP2, CREM, CRIP2, CSF1, CSRP1, CST1, CTNND1, CTSB, CYLD, CYP1A2, CYP2B6, CYP2C9, CYP3A4, CYP11A1, CYP24A1, DGKA, DAP, DAPK1, BRINP1,
DCK, DCTD, DDIT3, DECR1, DEFB4A, DFFA, DHPS, DLX6, DNAH9, DNMT3A, DPYD, DRD1, DRD2, DSG2, DSP, DUSP6, E2F5, ECE1, ECM1, S1PR1, EFNA1, ELANE, ELK1, EPHA1, ERCC3,
ESD, EVX1, EYA2, BPTF, FEN1, FGF5, FGF12, FGFR3, FHL1, FOXF2, FOXC1, FOXC2, FOXD2, FLII, FLNB, FLNC, FLT4, FOS, FTH1P3, FUT4, FYN, G6PD, XRCC6, GBE1, GBP1,
GCH1, GCNT2, GHR, GHRHR, GJB2, GLI2, GLS, GPD2, CXCR3, GPR39, GPT, GRB7, GRN, CXCL1, CXCL2, CXCL3, GRP, GSK3B, GSTA1, MSH6, GTF2B, GTF2H1, H2AX, HAS3, HIC1,
UBE2K, HK2, HLA-E, HLA-F, HMGA1, HNRNPC, HNRNPD, HNRNPH1, HOXB2, HOXC6, HOXC8, HOXC13, HOXD10, HPGD, ERAS, HSPA1B, HSPA2, IBSP, IDH1, IFN1@, IFNA1, IFNA2, IFNA13, IFNA17, IFNW1,
IGBP1, IKBKB, IL1RN, IL2RA, IL3, IL5, IL7R, CXCR1, IL15RA, FOXK2, ILF3, ILK, ING1, INHBA, CXCL10, EIF3E, PDX1, IRF4, IRS1, ITGA7, ITGAM, ITGAV, ITGB4, JAK2, KCND3,
KIF11, KRT5, KRT7, KRT18, LAG3, LAMP1, LAMP2, LEP, LETM1, LGALS3BP, LHCGR, LIFR, LIG3, LIMK1, LLGL1, LRP6, LTBP2, LTBP3, TM4SF1, MAGEA1, MAGEA3, MAGEA6, MAOA, MAP4, MBL2,
MCM4, MCM7, MFAP1, MFGE8, MICB, MIF, CXCL9, MAP3K9, MMP10, MMP11, MMP12, MMP16, MRC1, MYO1B, MT1G, MT3, MT-CO1, NUDT1, MTRR, MUC4, MUTYH, MYBL2, MYCL, MYH9, MYL4,
NUCLEOLIN, NDP, DRG1, NEDD8, NEFH, NELL1, NEO1, NFATC2, NFIA, NFIX, NFYC, NGF, GNE, NQO2, NNMT, NONO, NPR1, NRAS, NRDC, YBX1, NT5E, NUP98, OPCML, TNFRSF11B, SLC67A1,
PAH, SERPINB2, PAK1, PAWR, PAX2, PAX5, PAX9, PCBP2, PDC, PDHA1, PDK1, PDPK1, PEX6, PFKFB3, CDK14, PGD, PHB1P1, PHF2, SERPINB5, SERPINE2, PIK3C2B, PIM1, PIK3R1, PIK3R2, PITX1,
PLAT, PLCD1, PLCL1, PLEK, FXYD3, PLOD1, PLOD2, PLRG1, PLXNA1, PMAIP1, POLD2, POLR2E, PPARG, PPIA, PPL, SRGN, PRKAA1, PRKCB, PRKD1, MAPK13, PRSS2, PRSS3, MASP1, PRSS8, HTRA1,
PSMD7, PTCH1, PTH, PTGS1, PTMA, PTMAP4, PTPN6, PTPN9, PTPN11, PTPN12, PTPRD, PTPRO, NECTIN2, PXN, RAD17, RARRES1, RASA1, RBBP7, RBM3, REV3L, RFC2, RIT1, RNASE1, RNF2, ROBO1,
ROS1, RPN2, RPS6, RPS6KA3, RRAD, RRAS, S100A10, S100A11, SAFB, SALL2, CCL1, CCL4, CCL8, CCL18, CCL20, SDC2, CXCL12, SEL1L, SGTA, SHBG, FBXW4, SHH, SHMT1, SHMT2, SHOX2,
SLAMF1, SLC4A1, SLC4A2, SLC9A1, SLC12A1, SLC12A2, SLC16A1, SLC22A3, SNAI2, SMARCA2, HLTF, SMARCA4, SOAT1, SOX1, SOX15, SPINT1, SPRR2A, SPRR3, SPTBN1, SRC, SREBF2, SRPK1, ST13, ST14, STAT2,
STAT5A, STAT5B, STIM1, SULT1A2, SULT1A1, SULT2A1, SUV39H1, SYK, ADAM17, TACR1, TAFAZZIN, TCF4, TCF21, TRG, TDO2, PRDX2, TEK, TERF1, TFCP2, NR2F1, TGFB1I1, TGFBR1, THRB, KLF10, TIMP1,
TLR3, TSPAN4, TMPRSS2, TMSB4X, TNFAIP3, TNFRSF1A, TP53BP1, TPM3, TPM4, CRISP2, NR2C2, HSP90B1, GFUS, TTK, TTN, UBE2N, UCP1, UGT2B4, UGT2B17, UMPS, UNG, UPP1, USF2, VAV1, VCL,
VIPR2, TRPV1, WAS, WEE1, NELFA, WNT1, WNT3, WT1, XIST, XPA, XRCC2, XRCC4, YY1, YWHAG, ZAP70, ZNF132, RNF113A, PTP4A1, SCLC1, MANF, USP7, DEK, TUSC3, PSCA, ADAM12,
NRIP1, COLQ, AXIN1, BAP1, BRAP, CDC7, FZD6, TAGLN2, ULK1, CUL4B, CUL4A, SORBS2, PPM1D, PIK3R3, PARG, IFITM1, HAT1, MADD, PDLIM4, NCOA1, EIF3B, DNAH11, TNFSF10, ADAM9, TNFRSF14,
TNFRSF11A, SCEL, TRIM24, BANF1, NRP2, NRP1, GGH, CCN5, HDAC3, NR1I2, APLN, SQSTM1, FUBP1, CCNA1, BTRC, CHRNA6, WASL, RNF8, PKMYT1, SLC16A4, SLC16A3, AIFM1, LGI1, IL32, ADGRG1,
TRIP13, TCEAL1, SLIT2, PPIG, LONP1, ADIPOQ, ZFYVE9, MED23, QKI, FHL5, ATG5, MAGED1, BAG3, PTGES, EI24, TP53I3, RAB3D, CHD1L, APOBEC3B, PRDX6, AKAP12, TRAF4, ISG15, IKBKE, PDE4DIP,
KDM4A, VGLL4, HDAC9, KNTC1, HDAC4, RASSF2, MTSS1, BMS1, IST1, JAKMIP2, FARP2, MAGI2, DDX46, RABGAP1L, WDR1, SLC23A2, FGF19, CCS, ABI1, PDCD6IP, TOM1L1, DNM1L, TRAP1, ARFRP1, ABI2,
TRIM28, TENM1, ALG3, PSMD14, STX6, ABCC4, CNPY2, CCL26, IRF9, MYL9, NDC80, IFITM3, MCRS1, FAM3C, MAD2L2, HOXB13, CAP1, SEMA4D, CIB1, ATG7, LAMTOR5, MRPL28, CDC42EP3, PDLIM5, TRIM3,
IVNS1ABP, TRIM16, IGF2BP3, SPINT2, DMRT2, CCT8, POLQ, PTTG2, MASP2, SEPTIN9, UTP14A, LYVE1, SPIN1, RALBP1, KCNQ1OT1, COPS5, SLC27A5, KLK11, RAB31, RIPK3, UPK1A, CNMD, ADAM29, WDR5, PTPRT,
CAPN10, ADAMTS6, LZTS1, PTENP1, ANXA10, DDX20, RASSF8, PRAF2, PHB2, ACOT7, TUSC2, RRAS2, PUF60, VASH1, MLXIP, KLRK1, SHANK2, DKK1, SMG1, SETD1B, KDM6B, MPRIP, ABRAXAS2, ARL6IP1, PHLPP1,
PDS5A, WWC1, SATB2, SASH1, SYNE1, DICER1, SIRT4, SIRT3, KCNH4, ABCB10, HEY1, HEY2, PRAME, TSPAN15, PHLDA3, SSBP2, NUP62, SNHG1, GCA, LMOD1, MTO1, PART1, LETMD1, MTHFD1L, GPSM1,
ABCA12, PHGDH, PTTG3P, NKX2-8, FBXO4, GNL3, INTS6, MYEOV, GREM1, RNU6-6P, PABPC1, LAT, PELP1, FOXP1, PCDH17, SRPX2, DHDH, UBE2S, MCAT, PCLO, TMPRSS11E, MCTS1, HIPK2, KLF15, ATAD2,
SETD2, DROSHA, NXT1, MYLIP, GRHL1, EEF2K, PYCR2, SERTAD1, TBX21, EHD2, CTAG2, STOML2, CUZD1, ZFTRAF1, TAS2R13, TAS2R14, SOST, LAP3, FAM135B, ANGPTL4, EGFL7, DCTN4, CPA4, NUSAP1, ACP6,
CDKL3, TLR7, SLC22A17, DACT1, CHST15, ZMYND10, RHCG, DTL, VTA1, IL23A, GDE1, AZIN1, MED15, LSR, RTRAF, RAB23, UIMC1, GALNT7, SPA17, LRP1B, PTOV1, FAM3B, DCUN1D1, RHOF, CRCT1,
UGT1A8, UGT1A1, LY6K, TRIM44, TET2, TRPM7, SYTL2, TEX10, NSUN2, BPNT2, WRAP53, NAT10, IMP3, SYNJ2BP, LAPTM4B, TMEM176A, TRPV6, GPRC5D, OTUB1, MFN1, AGK, TTC17, PRR11, ST6GALNAC1, BEX1,
ASH1L, GPRC5C, THSD1, ACSS2, BARX1, LRRC8A, CCL28, MMP26, DIABLO, BCCIP, TMPRSS4, MUC13, RAD18, C1GALT1, SMYD2, CHPT1, ADAMTS9, ACKR3, AKR1B10, TWSG1, TIGAR, CYSLTR2, PLAAT1, RAB25, ZNF695,
ARFGEF3, NDRG2, BIRC6, LRFN2, XPO5, RPTOR, SEMA6A, CEP126, ZBTB2, KLHL1, NHSL3, CIP2A, TNRC6C, CPNE5, SFMBT2, CCAR2, OPRPN, PRM3, PLEKHA2, TRPV4, NAA35, ZNF667, CDH23, MOAP1, MLST8,
PDLIM2, ZMAT3, FNDC3B, DEPTOR, NABP1, CDCP1, PINK1, RSRC2, GGCT, BHLHE41, RNF128, TCTN1, GALNT14, HECTD3, NEIL1, LIN28A, E2F8, ZFHX4, HAND2-AS1, VASH2, CAMKMT, NHEJ1, NANOG, DHDDS, DENND2D,
NAA25, PTGES2, ZC3H12A, FER1L4, PDGFD, WNT10A, TSGA10, THUMPD2, ADAMTS12, SBF2, SPRY4, RASSF5, ESPN, CRISPLD2, ITCH, USP26, CDCA7, ZNRF3, EVA1A, RNASEH2C, NLRC5, MINDY4, TCHP, ING5, AKT1S1,
HOPX, AFAP1L2, SPZ1, CCDC54, GPT2, PYROXD2, SPPL2A, ZNF382, H2AC12, LBX2, WNT3A, PHLDB2, DCAF15, BMF, LINC00473, PYGO2, SPSB3, FMNL3, CCDC34, WDR20, NDUFAF2, MARCHF9, FOXQ1, PRRT2, CDCA5,
HELQ, SCAND3, FBXO32, KCTD12, UHRF2, CTHRC1, BATF2, ANIB1, LRG1, MUCL1, GSTO2, SDR9C7, CMTM3, GPR139, MSI2, MISP, KCNH8, VPS37A, LETM2, ACTRT1, DEFB104A, CTCFL, BRI3BP, AMDHD1, CFAP251,
PRIMA1, DIRAS1, SLC30A7, LBX2-AS1, DAB2IP, FEZF1-AS1, LINGO2, TTC39B, MAGEB6, RASSF6, DACT2, ADAMTS16, PPP1R18, TET3, PRSS55, MRPL21, SKA1, THSD7A, UNC5CL, RICTOR, CADM2, PLCXD2, TAB3, TAS2R46, TAS2R50,
SBF2-AS1, NEAT1, SLC39A5, HECTD4, HNF1A-AS1, LAMA1, LYPD5, TUSC7, SLC9A9, DOK7, HCG22, DLX6-AS1, SCARA5, SCAI, TUSC1, DCDC1, ACTBL2, MACC1, PWAR4, TAS2R42, TUSC2P1, NCR3LG1, TEX9, SBSN, ACF,
KMT5A, SBK1, GOLGA7B, LINC01194, POTEG, MIRLET7B, MIRLET7C, MIRLET7E, MIRLET7G, MIRLET7I, MIR106A, MIR10A, MIR124-1, MIR124-3, MIR127, MIR129-2, MIR134, MIR136, MIR140, MIR142, MIR15A, MIR17, MIR185, MIR196A2, MIR197,
MIR20A, MIR200A, MIR204, MIR206, MIR208A, MIR212, MIR218-1, MIR218-2, MIR221, MIR301A, MIR30A, MIR30B, MIR30C1, MIR30C2, MIR32, MIR33A, MIR34C, MIR96, MIR99B, POTEKP, NR2F1-AS1, MIR326, MIR330, MIR335, MIR339,
MIR340, MIR367, MIR370, MIR374A, MIR377, MIR381, MIR384, MIR425, DEFB104B, DUXAP8, DUXAP10, MIR449A, PGM5-AS1, MIR433, MIR488, MIR146B, MIR432, MIR494, MIR495, MIR181D, MIR498, MIR518B, MIR518C, MIR499A, MIR502,
MIR507, MIR508, POTEM, LEF1-AS1, H3P16, RASSF10, PRB2, GSTT2B, SNHG20, MIR539, MIR544A, MIR542, SNORA2C, MIR411, MIR421, MIR449B, MIR574, MIR576, MIR577, MIR584, MIR601, MIR602, MIR608, MIR612, MIR613,
MIR622, MIR624, MIR630, MIR634, MIR638, MIR644A, MIR646, MIR652, LINC00460, POTEF, HULC, TDRG1, MIR671, MIR765, SNHG8, FMR1-AS1, VTRNA2-1, MIR543, MIR874, MIR760, ZNF667-AS1, SOD2-OT1, SYCE1L, LINC00240, CD24,
LINC00173, TMEM238L, DEFB4B, MIR1288, MIR1470, MIR1246, MIR1322, MIR1291, MIR1261, MIR1179, MIR1304, MIR1469, MIR4324, MIR466, MIR3680-1, MIR3651, LINC01133, LUCAT1, LINC01503, CBR3-AS1, TTN-AS1, CCAT1, MICA, TMX2-CTNND1, KLRC4-KLRK1,
DNM3OS, POU6F2-AS2, LOC100996724, PANDAR, LSINCT5, NPTN-IT1, EZR-AS1, BLACAT1, CCAT2, FOXCUT, SEMA3B-AS1, ADAMTS9-AS1, LINC01518, LNCNEF, MIR6775, GHET1, SPINT1-AS1, DDH2, LINC01419, H19-ICR, LINC01980, LOC110806263, H3P9

Disease: Squamous cell carcinoma of esophagus
UMLS: C0279626
